# s100a8

Organism: Homo sapiens
Source: Harmonizome dataset GeneRIF Biological Term Annotations
Set type: biological term
Association: gene-biological term associations from literature-supported statements describing functions of genes
Measurement: association by literature curation

S100 calcium binding protein A8. The protein encoded by this gene is a member of the S100 family of proteins containing 2 EF-hand calcium-binding motifs. S100 proteins are localized in the cytoplasm and/or nucleus of a wide range of cells, and involved in the regulation of a number of cellular processes such as cell cycle progression and differentiation. S100 genes include at least 13 members which are located as a cluster on chromosome 1q21. This protein may function in the inhibition of casein kinase and as a cytokine. Altered expression of this protein is associated with the disease cystic fibrosis. [provided by RefSeq, Jul 2008] (NCBI Entrez Gene Database, 6279)

Genes (29):
AGER CEBPB CXCL8 CYBA CYBB FABP5 HLA-B IL10 IL13 IL17A IL18 IL4 IL6 KRT1 NFE2L2 NLRP3 PRKACA S100A12 S100A7 S100A8 S100A9 SERPINB3 SERPINB4 SMAD4 SOD2
TERT TLR4 TNF UBE2C
